Organism: Homo sapiens
Source: miEAA, miRPathDB KEGG mature

microRNAs (3):
- hsa-miR-34a-5p
- hsa-miR-452-5p
- hsa-miR-503-3p

microRNA set: Asthma
